Organism: Homo sapiens
Source: ChEA3, ARCHS4 co-expression library
Content: the 300 genes whose expression follows the factor's most closely across public RNA-seq samples

Co-expressed genes (300):
ZBTB7B CLUH DVL1 MGAT4B PLCB3 KIF1C OGDH MISP EHBP1L1 ACADVL MFN2 GNB2 DNM2 MYH14 GNA11 UPF1 ST14 NFE2L1 RPS6KA4 PKP3 TMEM259 RXRA CANT1 CENPB PACSIN3
ELMO3 NELFB SDF4 RAB1B APH1A MOGS REPIN1 ZNF865 CPTP NUCB1 U2AF2 GIPC1 PTPA CAPN1 TRAF7 ZNF787 EPS8L2 MARK2 OPLAH FLII MKNK2 INPPL1 CHMP4B IRAK1 SCRIB
INTS1 OGFR SH3BP5L CAPN15 PCNX3 PHGR1 CDX1 ADAM15 TPRN SMG5 KIAA2013 ANXA11 LGALS4 CORO1B ACO2 SLC2A4RG MINK1 INF2 CTDNEP1 DUS1L CDHR5 PPP6R1 MAP3K11 MAP2K2 SBNO2
MYO18A EPS8L3 CES2 MAFK SLC27A4 NOP9 TMEM54 AKT1 PRKACA PGAP6 ZNF598 PERM1 NACC1 ACADS SLC4A2 TAOK2 BAIAP2L2 USP19 NHSL3 GPT BAG6 ANAPC2 STK11 TCAP MOGAT2
FBXW5 RAB35 SACK1H MYO1A MAST2 ANPEP WDTC1 SZRD1 ARHGEF16 CLTB ZDHHC5 PRKCSH PPP1R12C DGAT1 FAM120A SCAF1 MB SLC25A10 BTNL3 MACROD1 NIBAN2 NEURL4 AKT1S1 LASP1 CLDN7
AMN ERF ATXN7L3 LRP10 MIB2 MVP HDGF PRR15L DLST CSNK1G2 PNPLA6 GPA33 ARHGDIA CKM PGAM2 CDHR2 ATP1A1 PPP1R16A PLXNB2 KLF16 MAPKAPK2 TLE5 DNASE1L1 GRINA SMARCD2
GRK2 SART1 COX6A2 B3GNT3 PRPF19 TRIP10 TJP3 ZNF768 LRP5 DHRS7C ANO9 BTNL8 CEP170B PITPNM1 EIF4G1 PKN1 DUSP13B CDC42BPG CKMT2 ERGIC1 DNAJC5 FBRS FITM1 CLCA1 VPS51
BLTP2 IRF2BP1 ATAD3A MAZ JPH2 CAPNS1 KRT20 ENGASE PFKL GAK TCEA3 CDC42EP5 EFHD2 ISY1-RAB43 SCYL1 HSD11B2 KLHL38 VASP LSR NCLN NBL1 RAB5C PPP1R9B PTGES2 ASB10
TNNC1 P4HB TRIM54 SSH3 NHERF4 GPD1L POLRMT SBF1 JUP PSMD3 FHL3 ASB2 COQ8A PLEKHM2 CNOT12 EPN1 ITPR3 CARM1 MYOZ1 PPP1R14B SYNPO FBRSL1 FASTK TOR4A ENTPD8
ENO3 HJV SH3GLB2 MUC13 ATP2A2 SNRNP70 BTBD2 MEP1A NMTRS-TGA3-1 IGHD1-1 IGHD1-14 IGHD1-20 IGHD1-26 IGHD1-7 IGHD1OR15-1A IGHD1OR15-1B IGHD2-21 IGHD4-11 IGHD4-17 IGHD4-23 IGHD4-4 IGHD4OR15-4A IGHD4OR15-4B IGHD5-12 IGHD5-18
IGHD5-24 IGHD5-5 IGHD5OR15-5A IGHD5OR15-5B IGHD6-13 IGHD6-19 IGHD6-25 IGHD6-6 IGHD7-27 IGHVIII-22-2 TRBD1 TRDD1 TRDD2 TRDD3 TRIM60P10Y CTDSP1 ELOCP4 ARFGAP1 TST DAZAP1 SLC38A10 ITPK1 TSPY21P STAC3 ELOCP13
ALDOB ISOC2 KRTAP5-14P TBC1D9B SH3BP1 GANAB ARAP1 EEF2 MYADML2 GCN1 MYLK2 ABCD1 LONP1 YWHAEP2 SLC12A7 TMIGD1 SERINC2 SLC6A19 IGHD3OR15-3A IGHD3OR15-3B MYO15B TSPY16P MTND3P3 KDM5C ACTA1

Transcription factor: ESRRA (estrogen related receptor alpha)
